Pathway: remifentanil pharmacodynamics pathway
Species: Homo sapiens
Database: Rat Genome Database Pathway Ontology annotations
Description: The pathway of remifentanil-target interaction and of the biochemical or physiological responses to drug. The drug is a synthetic opioid analgesic used in general anesthesia. Genetic variations can cause differences in the response of the organism to the drug.
Identifier: PW:0002363
Parent terms: is a remifentanil drug pathway
Evidence codes: EXP inferred from experiment

Genes annotated directly: EXP from SMPDB (30):
CACNA2D2, ATP1A2, ATP1B1, OPRM1, CHRNA4, SCN1B, DRD1, HTR1A, KCNIP2, GRIN2A, ATP1A1, CACNA1A, GRIN3A, ATP1B4, SLC6A2, SLC6A3, CHRNB2, CACNB1, ATP1A4, ATP1A3, GRIN1, SCN10A, ATP1B3, ADRA1A, ATP1B2,
PCSK2, FXYD2, POMC, SLC6A4, KCND2
